Organism: Mus musculus
Source: Mouse Genome Informatics, Mammalian Phenotype annotations of single-gene genotypes

Genes whose perturbation gives this phenotype (3):
- Il1rn (interleukin 1 receptor antagonist): Il1rn<tm1Dih>/Il1rn<tm1Dih> PMID:10749768
- Lif (leukemia inhibitory factor): Lif<tm1Stw>/Lif<tm1Stw> PMID:15702085
- Ptpn6 (protein tyrosine phosphatase, non-receptor type 6): Ptpn6<me-B2>/Ptpn6<me-B2> PMID:21435452

Phenotype: increased circulating serum amyloid protein level
elevated levels in the blood of an acute-phase reaction protein that is a precursor to amyloid A protein; it is present in very high levels during acute inflammatory episodes, and is present in low concentrations in normal sera, but is found at higher concentrations in sera of older persons and in patients with amyloidosis
Identifier: MP:0031234
Synonyms: elevated circulating serum amyloid protein level; elevated SAA protein level; elevated Serum Amyloid A Protein level; increased SAA protein level; increased Serum Amyloid A Protein level
Parent terms: is a abnormal circulating serum amyloid protein level; is a increased acute phase protein level; is a increased circulating protein level
